Organism: Mus musculus
Source: Gene Ontology annotations
Aspect: biological process
Evidence codes: IEA electronic annotation; IGI genetic interaction; IMP mutant phenotype; ISO sequence orthology

Genes annotated directly (4):
- Ctnnb1 (catenin beta 1): acts upstream of or within, IMP (results in formation of fungiform papillae) PMID:17128274; IMP (results in formation of taste bud) PMID:17128274
- Shh (sonic hedgehog signaling molecule): involved in, ISO
- Hdac1 (histone deacetylase 1): involved in, IGI with Hdac2 PMID:21093383; IEA
- Hdac2 (histone deacetylase 2): involved in, IGI with Hdac1 PMID:21093383; IEA

GO term: fungiform papilla formation
The developmental process pertaining to the initial formation of a spongiform papilla from unspecified parts. The fungiform papilla is a mushroom-shaped papilla of the tongue.
Identifier: GO:0061198
Parent terms: is a anatomical structure formation involved in morphogenesis; part of fungiform papilla morphogenesis
